# ZBTB6 (zinc finger and BTB domain containing 6)

Organism: Homo sapiens
Source: ChEA3 tissue library, lung
Content: genes co-expressed with the factor in samples of this tissue

Co-expressed genes (300):
ZNF510 MIER3 ZBTB39 SMG8 FEM1B DHX9 ZNF35 ZBTB33 EIF4B RPRD1A PPP1R8 RAD23B SOCS4 ASB7 SMARCAD1 SPIN1 TOMM70 POLR2B FAM169A PPP1CC EDEM3 RBM27 GTF2A1 GTF3C4 FBXO45
GRPEL2 MTA2 CLTC COPS2 C5orf24 XPO1 CHD8 RTL6 LIN9 UHMK1 FUBP1 HNRNPK ZNF436 CAMSAP2 BCLAF1 GOPC RBM12 PPP4R2 IPO7 MTX3 SET RC3H2 FAM168B DDX6 GPR107
AREL1 MATR3 SRSF1 NRAS ZNF45 DHX40 FBXO30 PTPN11 NUDT21 TRUB1 DESI2 MFAP3 ELP1 ZNF285BP ZFP91 CSNK2A1 HNRNPA1 PDIK1L FBXO28 UBE3A DHX15 SUPT16H WDCP FAM199X CARNMT1
BAZ1B SMC4 YWHAG NUP50 FAF2 WDR82 PRMT6 SELENOI SYNCRIP ZZZ3 TOP2B TGS1 NUP133 PRRC1 EPRS1 FAM20B ZNF112 PLRG1 ZNF24 GABPA ABRAXAS2 CANX ICE1 BBS10 LDAH
SP3 LMAN1 TMED2 PPP4R3B KLHL11 CAPRIN1 TMPO SPAST EIF4G2 RBAK RB1CC1 TMTC3 KIF5B LMBRD2 TARS1 FREY1 TOPBP1 ARCN1 ETAA1 ZNF740 CCNJ CUL4B TSTD2 ATRN SUCO
SMAD5 HS2ST1 PDCL SPCS3 TRAPPC11 HMGB3P10 SP1 RAD21 FXR1 EXOC8 ECPAS ZNF146 CBX2 SEPHS1 RNF20 MTMR1 RANBP6 KLHL9 DPY19L4 INTS2 ZMYM1 NUCKS1 RPL6 CSTF2T NEMP1
TOMM20 FBXW11 AHCTF1 ARPP19 GLT8D1 CMTR2 TMED7 BTBD1 SUDS3 G3BP1 SF3B3 UBE4A CENPF CEP97 ZHX1 ZFR CSDE1 HSPA13 UBE2E1 UBFD1 PTBP3 PLK4 SRRM5 ARMC1 ADNP2
UBXN7 ZNF770 EIF2S3 ZC3H11A POU4F3 WDR36 SLC39A6 IARS1 NCBP2 NUP205 DCAF7 HNRNPR SPTLC1 SPIN4 RCC2 EIF3A TWF1 XPOT STT3B NUP58 AP002530.2 MIB1 HNRNPF RRN3 AC017104.4
ITGAV NDC1 NUP153 GOLGA5 DTL NCKAP1 ACSL3 RPS6KC1 PANK3 RPS15AP36 U2SURP API5 RP4-597N16.1 LARS1 TNPO1 CD109 PHF5A DDX23 RBM15B ATAD1 MSH2 SERBP1 SMC2 ZNF664 SASS6
RIMOC1 ADAM9 JADE3 NONO GSK3B RLIM LMNB1 CKAP5 WDR48 ADO XRCC5 PHB1P6 CBX8 CBX1 SLC25A46 SLC71A2 LARP4 ZDHHC20 CUL2 THAP12 CDC50A SEPTIN8 ZNF304 RP11-488L18.6 MREGP1
GANAB HEATR1 TMEM184C AC090286.2 HECTD1 MAP3K7 TMX3 RANBP2 SUZ12 MED1 LRRC40 CNOT1 PPP2R5E CAMSAP1 ADGRA3 MINPP1 XPO7 RACGAP1 PSMD5 BUB1B ENTPD7 TAF5L MTFR1 ALKBH8 CERS6
MAK16 DIP2B YES1 CDH24 VANGL1 TARDBP TIPRL MTNAP1 URB2 AP001331.1 DDB1 SLC25A24 ADSS2 CHD4 PGBD1 PPAN-P2RY11 KDM1A MSANTD4 RP11-598P20.3 LYSMD1 UBQLN1 VEZF1 HOXD13 LTN1 EIF3E
